Set: Jaundice (not of newborn)
Species: Homo sapiens
Database: Enrichr library PheWeb 2019
Set type: genes mapped to variants associated with a trait
Resource: http://pheweb.sph.umich.edu/

Genes (17):
- ADGRA3 (adhesion G protein-coupled receptor A3)
- BCL11A (BCL11 transcription factor A)
- BLNK (B cell linker)
- BNIP2 (BCL2 interacting protein 2)
- CDYL (chromodomain Y like)
- COL22A1 (collagen type XXII alpha 1 chain)
- CREB1 (cAMP responsive element binding protein 1)
- DIAPH3 (diaphanous related formin 3)
- ELL (elongation factor for RNA polymerase II)
- KANK1 (KN motif and ankyrin repeat domains 1)
- KCNG1 (potassium voltage-gated channel modifier subfamily G member 1)
- LOXL4 (lysyl oxidase like 4)
- LPP (LIM domain containing preferred translocation partner in lipoma)
- PROX1 (prospero homeobox 1)
- RYR2 (ryanodine receptor 2)
- SHISA9 (shisa family member 9)
- SLCO3A1 (solute carrier organic anion transporter family member 3A1)
